Organism: Homo sapiens
Source: Harmonizome dataset DisGeNET Gene-Disease Associations
Set type: disease
Association: gene-disease associations curated from genetic association studies
Measurement: genetic association by data aggregation from genome-wide association and other genetic association studies

Genes (419):
ABCC1, ABL1, ABL2, ADCYAP1R1, ADGRE2, ADGRE5, AGO2, AICDA, AKT1, ALOX5, APAF1, APCS, APEX1, APP, ARHGAP24, ARR3, ASPG, ATF2, ATF4, ATM, ATN1, ATP2A3, B2M, BACH2, BAX,
BBC3, BCL2, BCL2A1, BCL2L11, BCL2L2, BCL2L2-PABPN1, BCL6, BCL7A, BCL9, BCR, BDNF, BIRC3, BIRC5, BMAL1, BMI1, BMP6, BRAF, BRD4, BRD8, BTK, C11orf58, C4A, C4B, C4B_2, CA2,
CAD, CALCA, CAMK1, CAPG, CASP3, CASR, CAT, CCL17, CCL20, CCND2, CCND3, CCR2, CD19, CD274, CD28, CD36, CD38, CD40, CD40LG, CD44, CD46, CD47, CD58, CD59, CD6,
CD69, CD79A, CD79B, CD81, CDC25C, CDCA7, CDCA7L, CDK2, CDK4, CDK6, CDKN1A, CDKN1B, CDKN2A, CDKN2B, CENPC, CHAC1, CIB1, CKS1B, CLEC4D, CMA1, COG1, COMMD3-BMI1, CR2, CRYZ, CSE1L,
CSF2, CSF3, CST3, CXADR, CXCL12, CXCL13, CXCR4, DAP, DCLRE1C, DDIT3, DDT, DDX3X, DHRS9, DLC1, DLEC1, DLL1, DNER, DNMT1, DNMT3B, DOK1, DUSP16, DUSP2, DUSP5, DUT, DYNLL1,
E2F4, E2F8, EBI3, EGF, EGFR, ELN, ENO1, ENTPD1, EP300, EPHB2, EPS8, ERN1, ESR2, ETS1, EZH2, FANCB, FANCM, FAS, FAU, FCER2, FCGR3A, FCGR3B, FCRL5, FGR, FH,
FHIT, FLI1, FN1, FOXO1, G6PD, GAPDH, GATA2, GBA1, GDNF, GH1, GLB1, GLI1, GMNN, GNA13, GPER1, GSK3B, HACE1, HDAC7, HDAC9, HERPUD1, HIF1A, HK2, HLA-A, HMGA1, HNRNPK,
HSP90AA1, HSPA5, ICAM1, ID3, ID4, IDH2, IFNA1, IFNA13, IFNG, IGH, IGK, IGL, IL10, IL13, IL13RA2, IL18, IL18R1, IL18RAP, IL1B, IL2, IL21, IL22, IL24, IL2RA, IL4,
IL6, INSR, IRF4, ISG20, ITGAL, ITGB2, JAG1, JAK1, JAK2, JUNB, KAT2A, KIFAP3, KIT, KLF4, KLF6, KLRC4-KLRK1, KLRK1, KMT2A, KMT2D, KRT20, LAMC2, LCN2, LEF1, LGALS1, LGALS4,
LGALS9, LIG4, LMO2, LMO4, LOC101060233, LOC102723407, LOC102724971, LONP1, MAP2K1, MAPK1, MAPK10, MAPK11, MAPK14, MAPK3, MASP2, MAX, MCAT, MCL1, MCM2, MCTS1, MDM2, MDM4, MET, MGMT, MIB1,
MICA, MIF, MIXL1, MKI67, MLLT11, MME, MRGPRF, MS4A1, MSH3, MST1R, MUM1, MYC, MYCN, NAA15, NAAA, NAB2, NAGLU, NBAS, NCAM1, NFATC2, NFKB1, NFKB2, NLK, NME1, NOL3,
NOS1, NOS2, NOTCH1, NOTCH2, NPC1, NPR2, NQO1, NR1I3, NR3C1, NUAK1, NUCLEOLIN, OPN1MW, OPN1MW2, P2RY8, PAX5, PBK, PCBP1, PDK1, PDLIM7, PHGDH, PIGA, PIK3AP1, PIK3CA, PIK3CB, PIK3CD,
PIK3CG, PIM1, PIM3, PINX1, PLCG2, PLIN2, PLK1, PLK2, PLK3, PMAIP1, PPP1R13L, PRDM1, PRKAR1A, PRKCA, PRKCB, PRRT2, PSMA6, PSMB6, PSMB8, PSMG1, PTEN, PTGS2, PTK7, PTPA, PTPN6,
PTPRC, PVR, QPCTL, RAB11A, RAF1, RAG1, RANGAP1, RASA1, RASSF1, RBFOX2, RBL2, RERE, RGS1, RGS13, RHOA, RTEL1, RTL10, RUNX1, SAT1, SCN7A, SDC1, SEC14L2, SEC14L3, SELP, SENP1,
SERPINA9, SETD2, SH2D1A, SIRPA, SIRT4, SKP2, SLC16A1, SLC16A3, SLC16A4, SLC25A20, SLC3A2, SMAD1, SMARCA1, SMARCA4, SMC3, SMUG1, SOAT1, SOX11, SPAG9, SPG7, SRM, STAT3, STAT6, SYK, TAP1,
TAP2, TCF3, TCF7L1, TCL1A, TCL1B, TFAP4, TFE3, TFRC, TGFA, TGFB1, TGFBR2, TIMP1, TLR9, TMEM132D, TNF, TNFRSF13C, TNFRSF6B, TNFRSF8, TNFSF10, TNFSF13B, TNFSF8, TP53, TP73, TPP2, TRAF3,
TRD, TRIM13, TSC1, TSG101, TYK2, TYRO3, UROD, VAV1, VEGFA, VIM, VPREB1, VPREB3, WDR5, XIAP, YY1, ZAP70, ZC3H12D, ZFP36L2, ZNF7

Gene list: Adult Burkitt Lymphoma
Link: https://www.disgenet.org/browser/0/1/0/C0278764
